# regulation of gene expression

Organism: Xenopus laevis
Source: Gene Ontology annotations
Aspect: biological process
Further genes annotated only to more specific terms: 1898
Evidence codes: IEA electronic annotation; ISS sequence or structural similarity

Any process that modulates the frequency, rate or extent of gene expression. Gene expression is the process in which a gene's coding sequence is converted into a mature gene product (protein or RNA).

Genes annotated directly (3):
- id2.L (inhibitor of DNA binding 2 L homeolog): acts upstream of negative effect, ISS
- id2.S (inhibitor of DNA binding 2 S homeolog): acts upstream of negative effect, ISS
- lhx1.L (LIM homeobox 1 L homeolog): acts upstream of or within, ISS

Genes annotated directly: acts upstream of or within, IEA (125):
znf782.S, kdm8.L, ash2l.S, gli3.L, aff2.S, mdfic.L, aff1.L, brms1l.L, taf5l.L, lrpprc.L, tnfrsf11a.L, brms1l.S, znf581.L, setd2.L, srcap.L, upf1.S, kat2b.S, ankrd2.S, tshz3.L, cd40.L, pcgf5.L, znf250.S, npas2.L, rbl1.L, nfe2l3.S,
rbl1.S, rorb.L, tshz2.S, srcap.S, mdfic.S, dnmt3a.S, upf1.L, pias4.S, rora.S, tcf19.S, acvr1b.S, nr1d2.S, nfe2l3.L, cul3.S, prmt6.S, ascl2.S, gli2.S, exosc10.L, zbtb16.S, tshz1.L, hnrnpab.L, tet3.S, usp16.L, gli1.S, snip1.S,
tent2.S, tent2.L, met.L, atm.L, nfe2.L, znf142.L, acvr1b.L, gli1.L, znf512b.S, taf5l.S, cd40.S, cebpg.S, jmjd4.L, tfdp1.L, mybl1.S, cebpg.L, rora.L, wnt3.L, rorb.2.L, tet2.L, clock.S, jag1.S, tshz2.L, hnrnpu.L, trim32.L,
jag1.L, gli2.L, hmga2.S, znf628.S, tshz1.S, marf1.S, tfdp2.S, mybl1.L, aff4.L, nr1d2.L, brms1.L, ash2l.L, vhl.L, abl1.S, nfe2.S, wnt3a.L, tet3.L, suds3.L, rorc.L, nipbl.L, zbtb16.L, hmga2.L, eif1.L, tshz3.S, rock1.S,
tet2.S, pias4.L, znf581.S, wnt3a.S, rbm39.L, nipbl.S, tcf19.L, eif1b.S, tfdp1.S, ankrd2.L, exosc3.L, snip1.L, crkl.L, cul3.L, rock1.L, mc1r.S, suds3.S, myb.S, clock.L, crkl.S, gli3.S, hnrnpu.S, marf1.L, kat2a.S, hnrnpab.S

Identifier: GO:0010468
Parent terms: is a regulation of macromolecule biosynthetic process
Regulates: regulates gene expression
Child terms with annotated genes: regulation of cytokine production (41); regulation of production of molecular mediator of immune response (7); regulation of DNA-templated transcription (1623); post-transcriptional regulation of gene expression (150); positive regulation of gene expression (90); negative regulation of gene expression (201); regulation of heterochromatin formation (1); circadian regulation of gene expression (10); epigenetic regulation of gene expression (44); regulation of RNA splicing (40); regulation of post-transcriptional gene silencing (7); regulation of gene silencing by regulatory ncRNA (9); regulation of mRNA catabolic process (71); regulation of protein maturation (2); regulation of rRNA processing (1)
